# sensory

Organism: Homo sapiens
Source: Harmonizome dataset GeneRIF Biological Term Annotations
Set type: biological term
Association: gene-biological term associations from literature-supported statements describing functions of genes
Measurement: association by literature curation

Genes (140):
RAB7A, RELA, TRPM5, NGF, TRPV2, SEMA3F, RNF170, TFG, ETV1, ASIC3, CHRNA7, MYO3A, PRODH, DNMT1, PRX, ECE1, KIF21A, FGFR2, SCN9A, KIF1A, CKB, PYY, KRT8, CYP7B1, PTGS2,
RETREG1, UCP3, POC1B, FZD3, FIG4, EDNRA, TP53, F2RL1, PRKCE, UNC119, PTPRS, PMP22, TRPM8, ESR1, TAB3, MPZ, P2RX3, MKS1, TAB2, RUNX3, FGFR1, PKD2, SLC6A3, TRPA1, MAFA,
POLG, SLC12A2, FGD4, AQP1, TAS2R38, SPTLC1, FAF1, GAL, ITGB3, BDNF, B9D2, DRD4, MFN2, ADAM22, SERPINC1, WNK1, UCP2, GFRA2, GFRA1, INS, TWNK, ACE, SLC8A3, SEMA3A, PRLR,
CALCA, ANO2, TNF, SOX2, GCH1, CCT5, FGF13, POU4F3, KCNN3, APTX, PLEKHB1, GJB1, ATL1, TAC1, TRPV1, NRG1, CACNA2D1, ARL13B, EGF, PACS1, IL31RA, PTPN11, KCNMA1, COMT, LPAR5,
VRK1, AGER, PLK2, FMR1, POMC, SLC12A6, FOXD3, IL4, SPTLC2, BDKRB1, OPN4, TCF4, ADORA2A, PRKACA, B9D1, NTRK1, TRPV4, PTGER1, MMP8, NTF3, KLRG1, PAX6, GRIN3A, ADCY3, GRIN1,
P2RX1, KCNQ2, NES, SOD1, NPY2R, SCN10A, NPR2, PRKN, NOS1, ITGA2B, EPS8, KCNS1, TLX3, OR7D4, HSPB1
